Transcription factor: GMEB1 (glucocorticoid modulatory element binding protein 1)
Species: Homo sapiens
Database: ChEA3 tissue library, urinary
Content: genes co-expressed with the factor in samples of this tissue

Co-expressed genes (300):
RP5-859M6.1, ZBTB8A, STMND1, AMD1P4, AP006285.1, AP006285.2, PSPN, ZNF766, AC009967.3, PRR27, EIF3EP2, PLA2G2C, CA5A, IZUMO1, RP11-266I3.1, AL360294.1, METTL2B, OPA3, RP11-229P13.2, FCAR, HMGB1P39, TRIM73, NOL9, XXBAC-BCX105G6.12, RP11-34P1.1,
IDO2, RPP14, ZNF713, C17orf75, ZBTB25, DUSP28, RP11-820K3.3, GABPB2, IL40, PMCHL1, ORAI2, AC010287.1, CHST12, TSLIG1, DZANK1, PLCXD1, AC111200.2, GCNA, LY6G5C, ZNF445, ZNF382, COX6B2, TSPAN10, GFI1B, FUT2BP,
SPRYD4, DNAJC5B, MTND4P30, DAPK2, HEATR9, RP11-333E13.4, AP1M1, MILR1, MORN3, STKLD1, MTPAP, KRT8P29, TRAPPC2, RP11-1348G14.1, SPATA31C1, NPAP1P3, AC092933.4, AC005176.2, HSCB, MYL10, GPN2, RP11-1016B18.1, RPS6P20, PRXL2C, MPIG6B,
VENTXP4, ZDHHC24, ART3, PDILT, SLC5A5, ZNF70, SPATA21, RSPH10B2, TBXA2R, SLC35E3, ARL5C, TLCD2, YIPF4, GATD1, IZUMO2, TRPC5, GPR12, FTLP10, ARHGAP42P5, AC110926.4, TSLIG3C, GEMIN6, FLJ42102, RP11-648O15.1, ST3GAL2,
RP1-296G17.3, TMC1, MTND2P12, TNFRSF9, ING5, SNRPD1, PRAM1, AC068044.1, BPIFB5P, RP5-961K14.2, TCEANC, RP11-347J14.4, RP11-286N22.8, GTF2IP11, TMEM192, FAM177A1, TRIM72, ZNF101, FANCD2OS, RPL30P11, NOTO, CEP19, PNLIPP1, DAND5, AKR1D1,
PCBD2, AC105339.1, HMGB1P8, KCNJ14, LY6G5B, CYB561A3, IAPP, ZNF419, RP11-606M12.1, RP11-444E17.6, YWHAQP5, FBXO43, ZNF557, P2RX5-TAX1BP3, ANKLE2, RP11-449H3.1, RP13-198D9.4, ZNF7, ARHGAP42P4, SPACA7, NBR2, MTND1P10, SLC36A3, KLK10, AL353898.1,
AGO3, NUP210L, COG8, ZNF136, ITGA2B, ZNF90P3, TYW5, C2orf80, ZNF599, NSRP1, RPL21P135, TRAPPC5, BCAS4, PANO1, UBE2Q2P2, ADGRD2, FAM131A, PSMD10P2, RP11-77H9.1, NRDE2, MDM4, LAT2, RP13-130D24.1, RPL7AP65, ZNF383,
PEX26, EXOSC6, TERB2, FBXL20, CCDC38, SCAND2P, AC073551.1, SETDB2, AC074019.2, C1orf167, PSMD9, CCL16, OR1AB1P, DMC1, RP11-597G23.1, BEND2, C9orf85, SPRED3, DRC8, IRGQ, CABP4, AC016712.1, RP11-791G16.2, RBM23, LRIG2,
ZNF829, NT5DC3, RP11-483G21.3, EMC3-AS1, HAMP, MED28, SWSAP1, BRDT, LRRC36, WDR31, ISLR2, TAF8, FAM227A, VHLL, ASB18, LINC02210, ABCB9, CA6, VTI1A, ARPIN, TTLL10, HINFP, NDUFB4P8, RP11-44D5.1, ZNF789,
RILPL1, NANOG, TM2D1, EPN1, DNAJC7, CATSPERD, FGF22, RP11-270M14.1, RPS20P22, RP3-499B10.3, SSU72, ESCO1, WDR73, ZNF620, TRUB2, HEMK1, AACS, CRX, VTI1BP4, CTRC, TMEM68, PCDH11X, PBOV1, PTGES3L, C5AR2,
MDS2, ZBTB8B, SLC19A4P, GNG4, AC006509.7, PRDX3P2, AL354828.2, RAD51D, TRMT10B, ZNF674, BTBD10P2, TAS2R3, CSF2RA, DCAF4L1, RP11-570L14.1, DNAAF6, RP11-9E13.4, C15orf40, BTBD18, DFFB, HIF1AN, GCM1, FCRL2, POMT2, LETM2,
SYT5, IMMP1L, GRK7, APOF, RSPH3, EFCAB11, RPS6KA5, AC108925.1, NKAP, CFAP97D1, DPPA2P2, ZNF431, ZIM3, ZNF716, IGHVII-20-3, GRM6, PROSER3, TRIM59, NCBP3, TVP23C, CFAP300, TBC1D27P, RP11-44F14.1, DNAAF1, DEPDC4
